# CAMK4

Organism: Homo sapiens
Source: miEAA, miRTarBase mature

microRNAs (36):
- hsa-miR-1245b-3p
- hsa-miR-1253
- hsa-miR-1255a
- hsa-miR-1255b-5p
- hsa-miR-150-5p
- hsa-miR-181a-2-3p
- hsa-miR-185-5p
- hsa-miR-192-5p
- hsa-miR-196a-3p
- hsa-miR-2116-3p
- hsa-miR-215-5p
- hsa-miR-26b-5p
- hsa-miR-30a-3p
- hsa-miR-30d-3p
- hsa-miR-30e-3p
- hsa-miR-3128
- hsa-miR-3156-3p
- hsa-miR-329-5p
- hsa-miR-3605-5p
- hsa-miR-4301
- hsa-miR-4455
- hsa-miR-4691-5p
- hsa-miR-4713-5p
- hsa-miR-4746-5p
- hsa-miR-5197-3p
- hsa-miR-532-3p
- hsa-miR-574-5p
- hsa-miR-622
- hsa-miR-629-3p
- hsa-miR-6509-3p
- hsa-miR-6770-5p
- hsa-miR-6792-3p
- hsa-miR-6807-5p
- hsa-miR-6867-3p
- hsa-miR-6867-5p
- hsa-miR-922
